Structure: tooth (part 3 of 3)
Species: Mus musculus
Database: Alliance of Genome Resources curated wild-type expression
Identifier: EMAPA:32906
Parent terms: part of jaw
Child terms with annotated genes: lower jaw tooth (1217); upper jaw tooth (943); incisor (1413); tooth mesenchyme (450); molar (1130); tooth epithelium (542); dental pulp (93); tooth substance (29); tooth basement membrane (5); cap stage tooth (108); bell stage tooth (105); tooth root (6); enamel knot (109)
Aspect: anatomical structure
Further genes annotated only to more specific terms: 1351

Genes expressed here, continued:
- Plod2: (TS22, RNA in situ) PMID:14681479
- Alox12e (arachidonate lipoxygenase, epidermal): (TS22, RNA in situ) PMID:14681479
- Sp3: (TS27, RNA in situ) PMID:15618518
- Slc12a2: (TS23, RNA in situ) PMID:11287208; (TS21, RNA in situ) PMID:16814616; 2 more
- Kcnj15 (potassium inwardly-rectifying channel, subfamily J, member 15): (TS25, RNA in situ) PMID:10906485
- Arf3 (ARF GTPase 3): (TS22, RNA in situ) PMID:14681479
- Ldb1: (TS27, RNA in situ) PMID:15618518
- Epha4: (TS23, RNA in situ) PMID:7609620; (TS22, RNA in situ) PMID:14681479; 1 more
- Rspo2 (R-spondin 2): (TS25, RNA in situ) PMID:17035101; (TS23, RNA in situ) PMID:17035101
- Sucla2: (TS22, RNA in situ) PMID:14681479
- Zfp536: (TS27, RNA in situ) PMID:15618518
- Cdkn1c: (TS22, RNA in situ) PMID:14681479
- Melk: (TS22, RNA in situ) PMID:14681479
- Setmar: (TS22, RNA in situ) PMID:14681479
- Prpf40a: (TS22, RNA in situ) PMID:14681479
- Creb3: (TS27, RNA in situ) PMID:15618518
- Slc2a3: (TS28, immunohistochemistry) PMID:22226978
- Hmgn1: (TS22, RNA in situ) PMID:14681479
- Ebf1: (TS22, RNA in situ) PMID:14681479
- Acot2: (TS22, RNA in situ) PMID:14681479
- Mdk: (TS22, RNA in situ) PMID:14681479
- Msx2: (TS22, RNA in situ) PMID:14681479
- Phgdh: (TS22, RNA in situ) PMID:14681479
- Amd1: (TS22, RNA in situ) PMID:14681479
- Ddx5: (TS22, RNA in situ) PMID:14681479
- Cdkn1a: (TS22, RNA in situ) PMID:14681479; (TS22, RNA in situ) PMID:9651526; 1 more
- Ephb2 (Eph receptor B2): (TS22, RNA in situ) PMID:14681479
- Pank3: (TS22, RNA in situ) PMID:14681479
- Abcd3: (TS22, RNA in situ) PMID:14681479
- Slc26a2: (TS22, RNA in situ) PMID:14681479
- Tcf20: (TS27, RNA in situ) PMID:15618518
- Auts2: (TS22, RNA in situ) PMID:14681479
- Abcc4: (TS22, RNA in situ) PMID:14681479
- Paxbp1: (TS22, RNA in situ) PMID:14681479
- Mupc: (TS22, RNA in situ) PMID:14681479
- Hdac1: (TS21, RNA in situ) PMID:20979029
- Sv2b: (TS22, RNA in situ) PMID:14681479
- Smc2 (structural maintenance of chromosomes 2): (TS22, RNA in situ) PMID:14681479
- Htr2b: (TS23, immunohistochemistry) PMID:10978843; (TS25, immunohistochemistry) PMID:10978843
- Rbm10: (TS27, RNA in situ) PMID:16033648
- Col1a1: (TS20, immunohistochemistry) PMID:42239665; (TS24, RNA in situ) PMID:11685542
- Got1: (TS22, RNA in situ) PMID:14681479
- Mthfd2: (TS22, RNA in situ) PMID:14681479
- Gsx1: (TS22, RNA in situ) PMID:14681479
- Vwa2 (von Willebrand factor A domain containing 2): (TS22, immunohistochemistry) PMID:14506275
- Lypla2: (TS22, RNA in situ) PMID:14681479
- Tenm1: (TS22, RNA in situ) PMID:14681479
- Pcdha: (TS22, RNA in situ) PMID:14681479
- Tle1: (TS22, RNA in situ) PMID:14681479
- Pcdhg: (TS22, RNA in situ) PMID:14681479
- Tenm2: (TS22, RNA in situ) PMID:14681479; (TS22, RNA in situ) PMID:17953485
- Dcn: (TS22, RNA in situ) PMID:14681479
- Dicer1: (TS22, RNA in situ) PMID:14681479
- Kif15: (TS22, RNA in situ) PMID:14681479
- Wnk1: (TS22, RNA in situ) PMID:14681479
- Cnot6: (TS22, RNA in situ) PMID:14681479
- Zfp423: (TS22, RNA in situ) PMID:17953485; (TS22, RNA in situ) PMID:14681479
- Tubb3: (TS22, immunohistochemistry) PMID:12941628
- Nudt5: (TS22, RNA in situ) PMID:14681479
- Pla2g12a: (TS22, RNA in situ) PMID:14681479
- Aldoa: (TS22, RNA in situ) PMID:14681479
- Comt: (TS22, RNA in situ) PMID:14681479
- Reln: (TS22, RNA in situ) PMID:9337136; (TS22, RNA in situ) PMID:14681479
- Slc22a13: (TS22, RNA in situ) PMID:14681479
- Maoa: (TS22, RNA in situ) PMID:14681479
- Cbx5: (TS22, RNA in situ) PMID:14681479
- Sema3a: (TS22, RNA in situ) PMID:14681479
- Runx1: (TS22, RNA in situ) PMID:14681479
- Edar: (TS20, RNA in situ) PMID:11023871; (TS26, RNA in situ) PMID:11023871
- Ephb6: (TS22, RNA in situ) PMID:14681479
- Sned1: (TS25, RNA in situ) PMID:15162516
- Slit3: (TS22, RNA in situ) PMID:10433822
- Xbp1: (TS24, RNA in situ) PMID:11685542; (TS26, RNA in situ) PMID:7693055
- Egr1: (TS25, RNA in situ) PMID:2351070
- Efna2: (TS22, RNA in situ) PMID:14681479
- Inpp5j: (TS22, RNA in situ) PMID:14681479
- Uqcrq: (TS22, RNA in situ) PMID:14681479
- Phf10: (TS27, RNA in situ) PMID:15618518
- Atp6v0e: (TS22, RNA in situ) PMID:14681479
- Prdx3: (TS22, RNA in situ) PMID:14681479
- Erh: (TS22, RNA in situ) PMID:14681479
- Polr2b: (TS22, RNA in situ) PMID:14681479
- Dpf3: (TS27, RNA in situ) PMID:15618518
- Ap1m2: (TS24, RNA in situ) PMID:10338135
- Map2k3: (TS22, RNA in situ) PMID:14681479
- Mars1: (TS22, RNA in situ) PMID:14681479
- Itgb5: (TS22, RNA in situ) PMID:11936189
- Foxo1: (TS27, RNA in situ) PMID:15618518
- Slc6a15: (TS24, RNA in situ) PMID:15226823
- Myod1 (myogenic differentiation 1): (TS22, RNA in situ) PMID:14681479
- Syt13: (TS22, RNA in situ) PMID:14681479
- Ca11: (TS22, RNA in situ) PMID:14681479
- Hnrnpl: (TS27, RNA in situ) PMID:16033648
- Nkx2-3: (TS28, RT-PCR) PMID:30089653; (TS21, RT-PCR) PMID:30089653; 5 more
- Otx1: (TS22, RNA in situ) PMID:17953485; (TS22, RNA in situ) PMID:14681479
- Kcnn4: (TS22, RNA in situ) PMID:14681479
- Cox6b1 (cytochrome c oxidase, subunit 6B1): (TS22, RNA in situ) PMID:14681479
- Yars2: (TS22, RNA in situ) PMID:14681479
- Farsa: (TS22, RNA in situ) PMID:14681479
- Igf1: (TS22, RNA in situ) PMID:14681479
- Galnt17: (TS22, RNA in situ) PMID:14681479
- Mafb: (TS27, RNA in situ) PMID:15618518
- Vangl2: (TS25, RNA in situ) PMID:16487141
- Atp5pf: (TS22, RNA in situ) PMID:14681479
- Zfand5: (TS22, RNA in situ) PMID:14681479
- Pcyt1b: (TS22, RNA in situ) PMID:14681479
- Sdc4: (TS20, immunohistochemistry) PMID:42239665
- Wif1: (TS27, RT-PCR) PMID:17374359; (TS22, RNA in situ) PMID:14681479
- Aebp1: (TS22, RNA in situ) PMID:14681479
- Agk: (TS22, RNA in situ) PMID:14681479
- Dars2: (TS22, RNA in situ) PMID:14681479
- Tlx1: (TS23, RNA in situ) PMID:7908826; (TS22, RNA in situ) PMID:14681479
- Crim1: (TS21, RNA in situ) PMID:10642437
- Me1: (TS22, RNA in situ) PMID:14681479
- Gpc6: (TS21, RNA in situ) PMID:10480909
- Prc1: (TS22, RNA in situ) PMID:14681479
- Hspb8 (heat shock protein family B (small) member 8): (TS22, RNA in situ) PMID:14681479
- Sema3c: (TS22, RNA in situ) PMID:14681479
- Isl1: (TS22, RNA in situ) PMID:14681479
- Prkaca: (TS22, RNA in situ) PMID:14681479
- Rtn4: (TS27, RNA in situ) PMID:15618518
- Lmo1: (TS22, RNA in situ) PMID:14681479
- Foxi1: (TS22, RNA in situ) PMID:14681479
- Bach1: (TS22, RNA in situ) PMID:14681479
- Mboat2 (membrane bound O-acyltransferase domain containing 2): (TS22, RNA in situ) PMID:14681479
- Prkcz: (TS22, RNA in situ) PMID:14681479
- Slc39a4: (TS22, RNA in situ) PMID:14681479
- Tcf7l1: (TS27, RNA in situ) PMID:15618518; (TS22, RNA in situ) PMID:14681479
- Gstp2: (TS22, RNA in situ) PMID:14681479
- Fgf9: (TS22, RNA in situ) PMID:14681479
- Gli2: (TS27, RNA in situ) PMID:12385751; (TS22, RNA in situ) PMID:8150204
- Pnp: (TS22, RNA in situ) PMID:14681479
- Pdk3: (TS22, RNA in situ) PMID:14681479
- Tcf7: (TS21, RNA in situ) PMID:8223271; (TS22, RNA in situ) PMID:14681479; 1 more
- Ncor1: (TS22, RNA in situ) PMID:14681479
- Hagh: (TS22, RNA in situ) PMID:14681479
- Dag1: (TS23, RNA in situ) PMID:8589441
- Syt11: (TS22, RNA in situ) PMID:14681479
- Mir875: (TS22, RT-PCR) PMID:32188878
- Rnf220: (TS27, RNA in situ) PMID:15618518
- Ntf3 (neurotrophin 3): (TS22, RNA in situ) PMID:14681479
- Ntm: (TS22, RNA in situ) PMID:14681479
- Mdm2: (TS26, RNA in situ) PMID:9651526; (TS22, RNA in situ) PMID:9651526
- Shh (sonic hedgehog signaling molecule): (TS22, RNA in situ) PMID:14681479; (TS27, RT-PCR) PMID:17374359; 4 more
- Dpysl4: (TS22, RNA in situ) PMID:14681479
- Tpi1: (TS22, RNA in situ) PMID:14681479
- Pold3 (polymerase (DNA-directed), delta 3, accessory subunit): (TS22, RNA in situ) PMID:14681479
- Rfk: (TS22, RNA in situ) PMID:14681479
- Axin1: (TS22, RNA in situ) PMID:15042511
- Fgfr1 (fibroblast growth factor receptor 1): (TS22, RNA in situ) PMID:14681479
- Ptgis: (TS22, RNA in situ) PMID:14681479
- Gss: (TS22, RNA in situ) PMID:14681479
- Hprt1: (TS22, RNA in situ) PMID:14681479
- Csrp1 (cysteine and glycine-rich protein 1): (TS22, RNA in situ) PMID:14681479
- Trim28: (TS27, RNA in situ) PMID:15618518
- Hes3: (TS22, RNA in situ) PMID:14681479; (TS22, RNA in situ) PMID:9152013
- Aatf: (TS22, RNA in situ) PMID:14681479
- Cdca7: (TS22, RNA in situ) PMID:14681479
- Slc13a1: (TS22, RNA in situ) PMID:14681479
- Ptges2: (TS22, RNA in situ) PMID:14681479
- Six2: (TS27, RNA in situ) PMID:15618518
- Farsb: (TS22, RNA in situ) PMID:14681479
- Crls1: (TS22, RNA in situ) PMID:14681479
- Btf3: (TS22, RNA in situ) PMID:14681479; (TS27, RNA in situ) PMID:15618518
- Fzd7: (TS22, RNA in situ) PMID:14681479
- Efna5: (TS22, RNA in situ) PMID:14681479
- Txnrd1 (thioredoxin reductase 1): (TS22, RNA in situ) PMID:14681479
- Pex14: (TS22, RNA in situ) PMID:14681479
- Nsd2: (TS20, immunohistochemistry) PMID:25677622; (TS23, immunohistochemistry) PMID:25677622; 3 more
- Atp6v1g1: (TS22, RNA in situ) PMID:14681479
- Ran: (TS26, RNA in situ) PMID:20028981
- Dnajb9: (TS22, RNA in situ) PMID:14681479
- Tle3: (TS24, RNA in situ) PMID:8892234; (TS24, RNA in situ) PMID:8989517; 1 more
- Krt17: (TS22, RNA in situ) PMID:25104574
- Pcdh17: (TS22, RNA in situ) PMID:14681479
- Sdhb: (TS22, RNA in situ) PMID:14681479
- Nr3c1: (TS22, RNA in situ) PMID:8071426
- Mgst1: (TS22, RNA in situ) PMID:14681479
- Slc27a1: (TS22, RNA in situ) PMID:14681479
- Cbfb: (TS22, RNA in situ) PMID:14681479
- Ak2 (adenylate kinase 2): (TS22, RNA in situ) PMID:14681479
- Fam114a2: (TS22, RNA in situ) PMID:14681479
- Aco2: (TS22, RNA in situ) PMID:14681479
- Cited2 (Cbp/p300-interacting transactivator, with Glu/Asp-rich carboxy-terminal domain, 2): (TS27, RNA in situ) PMID:15618518; (TS22, RNA in situ) PMID:14681479
- Prdx1 (peroxiredoxin 1): (TS22, RNA in situ) PMID:14681479
- Mdh1: (TS22, RNA in situ) PMID:14681479
- Wnt10a: (TS28, RNA in situ) PMID:15226823; (TS22, RNA in situ) PMID:14681479; 1 more
- Cops2: (TS22, RNA in situ) PMID:14681479
- Cert1: (TS22, RNA in situ) PMID:14681479
- Polr2i: (TS22, RNA in situ) PMID:14681479
- Asns: (TS22, RNA in situ) PMID:14681479
- Rxrb: (TS27, RNA in situ) PMID:15618518
- Pitx1 (paired-like homeodomain transcription factor 1): (TS22, RNA in situ) PMID:14681479
- Nes: (TS25, immunohistochemistry) PMID:26712358
- Gnpnat1: (TS22, RNA in situ) PMID:14681479
- Scd2: (TS22, RNA in situ) PMID:14681479
- Pgam2 (phosphoglycerate mutase 2): (TS22, RNA in situ) PMID:14681479
- Plcd3: (TS22, RNA in situ) PMID:14681479
- Runx2: (TS27, RNA in situ) PMID:15618518; (TS22, RNA in situ) PMID:14681479; 2 more
- Cyp4f13 (cytochrome P450, family 4, subfamily f, polypeptide 13): (TS22, RNA in situ) PMID:14681479
- Mafg: (TS22, RNA in situ) PMID:14681479
- Atp1a1: (TS22, RNA in situ) PMID:14681479
- Kifc5b: (TS22, RNA in situ) PMID:14681479
- Fras1: (TS23, immunohistochemistry) PMID:17240369
- Glul: (TS22, RNA in situ) PMID:14681479
- Fasn: (TS22, RNA in situ) PMID:14681479
- Cant1: (TS22, RNA in situ) PMID:14681479
- B4galnt1: (TS22, RNA in situ) PMID:14681479
- Map4k3: (TS22, RNA in situ) PMID:14681479
- Syne1: (TS22, RNA in situ) PMID:14681479
- H6pd: (TS22, RNA in situ) PMID:14681479
- Pfkp: (TS22, RNA in situ) PMID:14681479
- Sem1: (TS22, RNA in situ) PMID:14681479
- Ercc3: (TS20, RNA in situ) PMID:23239958
- Cdca5: (TS22, RNA in situ) PMID:14681479
- Id2: (TS27, RNA in situ) PMID:15618518
- Qars1: (TS22, RNA in situ) PMID:14681479
- Zfp788: (TS22, RNA in situ) PMID:14681479
- Hmga1: (TS22, RNA in situ) PMID:8957086
- Klf4: (TS27, RNA in situ) PMID:15618518
- Acot1: (TS22, RNA in situ) PMID:14681479
- Ndufa1: (TS22, RNA in situ) PMID:14681479
- Nme6: (TS22, RNA in situ) PMID:14681479
- Myog: (TS27, RNA in situ) PMID:15618518
- Gmps (guanine monophosphate synthetase): (TS22, RNA in situ) PMID:14681479
- Etv6 (ets variant 6): (TS22, RNA in situ) PMID:14681479
- Smad2: (TS25, RNA in situ) PMID:9566949; (TS27, immunohistochemistry) PMID:28825193
- Ndel1: (TS22, RNA in situ) PMID:14681479
- Rfc1 (replication factor C (activator 1) 1): (TS27, RNA in situ) PMID:15618518
- Celf5: (TS27, RNA in situ) PMID:16033648
- Hnrnpab: (TS27, RNA in situ) PMID:16033648
- Acaca: (TS22, RNA in situ) PMID:14681479
- Hsd3b8: (TS22, RNA in situ) PMID:14681479
- Hes5: (TS27, RNA in situ) PMID:15618518
- Pdha1: (TS22, RNA in situ) PMID:14681479
- Alx3 (aristaless-like homeobox 3): (TS22, RNA in situ) PMID:14681479
- E2f1 (E2F transcription factor 1): (TS27, RNA in situ) PMID:15618518
- Suclg2: (TS22, RNA in situ) PMID:14681479
- Mki67: (TS21, immunohistochemistry) PMID:42239665; (TS22, RNA in situ) PMID:14681479
- Neo1: (TS26, RNA in situ) PMID:12889066; (TS22, RNA in situ) PMID:9441666; 1 more
- Dpf2: (TS22, RNA in situ) PMID:14681479
- Idh3a: (TS22, RNA in situ) PMID:14681479
- Sat1 (spermidine/spermine N1-acetyl transferase 1): (TS22, RNA in situ) PMID:14681479
- Ptma: (TS26, RNA in situ) PMID:8866647
- Hoxd11: (TS22, RNA in situ) PMID:14681479
- Acaa2: (TS22, RNA in situ) PMID:14681479
- Efna1 (ephrin A1): (TS22, RNA in situ) PMID:14681479
- Dnajc16: (TS22, RNA in situ) PMID:14681479
- Elk1: (TS22, RNA in situ) PMID:14681479
- Nfe2l2: (TS22, RNA in situ) PMID:14681479
- Gsto2: (TS22, RNA in situ) PMID:14681479
- Igfbpl1: (TS22, RNA in situ) PMID:14681479; (TS22, RNA in situ) PMID:17953485
- Sox9 (SRY (sex determining region Y)-box 9): (TS27, RNA in situ) PMID:15618518; (TS26, RNA in situ) PMID:26864488; 1 more
- Map2k4: (TS22, RNA in situ) PMID:14681479
- Atf6b: (TS22, RNA in situ) PMID:14681479
- Uck2: (TS22, RNA in situ) PMID:14681479
- Lamc1: (TS22, RNA in situ) PMID:14681479
- Dmd: (TS23, RNA in situ) PMID:7987307; (TS23, RNA in situ) PMID:8589441
- Mir24-1: (TS20, RNA in situ) PMID:27471470
- M6pr: (TS25, RNA in situ) PMID:1319896
- Parva: (TS22, RNA in situ) PMID:14681479
- Ubr4: (TS22, RNA in situ) PMID:14681479
- Crabp1: (TS22, RNA in situ) PMID:14681479
- Pde10a: (TS22, RNA in situ) PMID:14681479
- Slc19a1: (TS22, RNA in situ) PMID:14681479
- Notch1: (TS24, RT-PCR) PMID:33195274; (TS24, RNA in situ) PMID:1764995; 3 more
- Cnih1: (TS22, RNA in situ) PMID:14681479
- Jarid2: (TS22, RNA in situ) PMID:14681479
- Ndufb10: (TS22, RNA in situ) PMID:14681479
- Acp1: (TS22, RNA in situ) PMID:14681479
- Ascl2 (achaete-scute family bHLH transcription factor 2): (TS22, RNA in situ) PMID:14681479
- Ptprd: (TS22, RNA in situ) PMID:14681479
- Gins1: (TS22, RNA in situ) PMID:14681479
- Fzd6: (TS27, RT-PCR) PMID:17374359; (TS22, RNA in situ) PMID:14681479
- Nme7: (TS22, RNA in situ) PMID:14681479
- Wnt7b: (TS22, RNA in situ) PMID:14681479; (TS22, RNA in situ) PMID:17953485
- Tac1: (TS22, RNA in situ) PMID:17953485; (TS22, RNA in situ) PMID:14681479
- S100a6: (TS27, RT-PCR) PMID:38593315
- Gpam: (TS22, RNA in situ) PMID:14681479
- Pdgfb: (TS21, immunohistochemistry) PMID:7649812
- Shox2: (TS27, RNA in situ) PMID:15618518
- Septin5: (TS22, RNA in situ) PMID:14681479
- Lig1: (TS22, RNA in situ) PMID:14681479
- Fgfbp1: (TS24, immunohistochemistry) PMID:11819092
- Glrx2: (TS22, RNA in situ) PMID:14681479
- Hnrnpa1: (TS27, RNA in situ) PMID:16033648
- Marcksl1: (TS22, RNA in situ) PMID:14681479
- Cyfip1: (TS24, RNA in situ) PMID:9756361
- Fus: (TS21, RNA in situ) PMID:12950080
- Elovl6: (TS22, RNA in situ) PMID:14681479
- Nucleolin: (TS27, RNA in situ) PMID:16033648
- Msi2: (TS27, RNA in situ) PMID:16033648
- Mthfsl: (TS22, RNA in situ) PMID:14681479
- Atp5f1d (ATP synthase F1 subunit delta): (TS22, RNA in situ) PMID:14681479
- Ptbp2: (TS22, RNA in situ) PMID:14681479
- Macrod2: (TS22, RNA in situ) PMID:17586838
- Zfp503: (TS22, RNA in situ) PMID:14681479
- Mgat5: (TS22, RNA in situ) PMID:14681479
- Mau2: (TS22, RNA in situ) PMID:14681479
- Eva1c: (TS22, RNA in situ) PMID:14681479
- Zbtb16 (zinc finger and BTB domain containing 16): (TS22, RNA in situ) PMID:14681479
- Lap3: (TS22, RNA in situ) PMID:14681479
- Tecr: (TS22, RNA in situ) PMID:14681479
- Tubb4a: (TS22, RNA in situ) PMID:14681479
- Ddx3x: (TS22, RNA in situ) PMID:14681479; (TS23, RNA in situ) PMID:8948440
- Spcs1: (TS22, RNA in situ) PMID:14681479
- Tomm70a (translocase of outer mitochondrial membrane 70A): (TS22, RNA in situ) PMID:14681479
- Foxq1: (TS27, RNA in situ) PMID:15618518
- Kremen1: (TS22, RNA in situ) PMID:14681479
- Plpp3: (TS22, RNA in situ) PMID:14681479
- Nfic: (TS24, RNA in situ) PMID:9056636; (TS23, RNA in situ) PMID:9056636
- Plxnb2: (TS22, RNA in situ) PMID:15661641; (TS22, RNA in situ) PMID:14681479
- Elf1: (TS22, RNA in situ) PMID:14681479
- Txndc12: (TS22, RNA in situ) PMID:14681479
- Dgat2: (TS22, RNA in situ) PMID:14681479
- Dlat: (TS22, RNA in situ) PMID:14681479
- Pik3r1: (TS22, RNA in situ) PMID:14681479; (TS23, immunohistochemistry) PMID:18203667
- Sult2b1: (TS22, RNA in situ) PMID:14681479
- Zfp422: (TS22, RNA in situ) PMID:12489153; (TS21, immunohistochemistry) PMID:12952191
- Trim24 (tripartite motif-containing 24): (TS27, RNA in situ) PMID:10525195
- Hs6st1: (TS22, RNA in situ) PMID:14681479
- Gpd2 (glycerol phosphate dehydrogenase 2, mitochondrial): (TS22, RNA in situ) PMID:14681479
- Psmc3: (TS22, RNA in situ) PMID:14681479
- Lhx4: (TS22, RNA in situ) PMID:14681479
- Ppa1: (TS22, RNA in situ) PMID:14681479
- Pknox2: (TS21, immunohistochemistry) PMID:12412021
- Smad1: (TS25, RNA in situ) PMID:9566949; (TS20, immunohistochemistry) PMID:22302143; 1 more
- Rxrg (retinoid X receptor gamma): (TS22, RNA in situ) PMID:14681479
- Bmal1 (basic helix-loop-helix ARNT like 1): (TS27, RT-PCR) PMID:21156215; (TS25, immunohistochemistry) PMID:21156215; 1 more
- Ube2g2: (TS22, RNA in situ) PMID:14681479
- Fzd10 (frizzled class receptor 10): (TS22, RNA in situ) PMID:14681479
- Homer1 (homer scaffolding protein 1): (TS22, RNA in situ) PMID:14681479
- Lix1: (TS22, RNA in situ) PMID:14681479
- Dctd: (TS22, RNA in situ) PMID:14681479
- Gcsh: (TS22, RNA in situ) PMID:14681479
- Atp5f1c: (TS22, RNA in situ) PMID:14681479
- Plk1: (TS22, RNA in situ) PMID:14681479
- Polr3k: (TS22, RNA in situ) PMID:14681479
- Ror1: (TS22, RNA in situ) PMID:14681479
- Hipk2: (TS22, RNA in situ) PMID:14681479
- Slc31a1: (TS26, RNA in situ) PMID:11391004
- Slc16a3: (TS22, RNA in situ) PMID:14681479
- Pkm: (TS22, RNA in situ) PMID:14681479
- Map2k1: (TS20, RNA in situ) PMID:23239958; (TS24, immunohistochemistry) PMID:18203667
- Spag5: (TS22, RNA in situ) PMID:14681479
- Rps6ka1: (TS20, RNA in situ) PMID:24416220
- Dusp6: (TS23, RNA in situ) PMID:12128234; (TS22, RNA in situ) PMID:12128234
- Rrm2b: (TS22, RNA in situ) PMID:14681479
- Cdh13: (TS22, RNA in situ) PMID:17953485; (TS22, RNA in situ) PMID:14681479
- Kyat1: (TS22, RNA in situ) PMID:14681479
- Esr1: (TS27, RNA in situ) PMID:15618518; (TS22, RNA in situ) PMID:14681479
- Egr4: (TS27, RNA in situ) PMID:15618518
- Fgf18: (TS22, RNA in situ) PMID:14681479
- Rtn2: (TS22, RNA in situ) PMID:14681479
- Mybbp1a: (TS22, RNA in situ) PMID:14681479
- Snai1: (TS27, RNA in situ) PMID:15618518
- Nr2f2: (TS22, RNA in situ) PMID:14681479
- Tfap2a: (TS27, RNA in situ) PMID:15618518
- Chaf1b: (TS22, RNA in situ) PMID:14681479
- Creb3l1: (TS27, RNA in situ) PMID:15618518; (TS26, RNA in situ) PMID:10350641
- Rere: (TS27, RNA in situ) PMID:15618518
- Ppp1r14b: (TS27, RNA in situ) PMID:15618518
- Cerk: (TS22, RNA in situ) PMID:14681479
- Bcs1l (BCS1 homolog, ubiquinol-cytochrome c reductase complex chaperone): (TS27, RNA in situ) PMID:17049929; (TS26, immunohistochemistry) PMID:17049929; 1 more
- Evc2: (TS20, RNA in situ) PMID:23239958
- Prkar1b: (TS22, RNA in situ) PMID:14681479
- Gstm2: (TS22, RNA in situ) PMID:14681479
- Nfkbia (nuclear factor of kappa light polypeptide gene enhancer in B cells inhibitor, alpha): (TS20, RNA in situ) PMID:23239958
- St6galnac5: (TS22, RNA in situ) PMID:14681479
- Grb2: (TS25, RNA in situ) PMID:7689150; (TS27, RNA in situ) PMID:7689150
- St6galnac4: (TS22, RNA in situ) PMID:14681479
- Barx1: (TS27, RNA in situ) PMID:15618518
- Adamts5: (TS22, RNA in situ) PMID:14681479
- Dbt: (TS22, RNA in situ) PMID:14681479
- Tab2 (TGF-beta activated kinase 1/MAP3K7 binding protein 2): (TS22, RNA in situ) PMID:14681479
- Pole4: (TS22, RNA in situ) PMID:14681479
- Tmeff1: (TS22, RNA in situ) PMID:14681479
- Wls (wntless WNT ligand secretion mediator): (TS22, RNA in situ) PMID:20549736; (TS21, immunohistochemistry) PMID:20549736; 2 more
- Cfap410: (TS22, RNA in situ) PMID:14681479
- Mdh2: (TS22, RNA in situ) PMID:14681479
- Th: (TS22, RNA in situ) PMID:14681479
- Irx6: (TS27, RT-PCR) PMID:36773339
- Idh2: (TS22, RNA in situ) PMID:14681479
- Gpr101: (TS22, RNA in situ) PMID:14681479
- Ppt1: (TS22, RNA in situ) PMID:14681479
- Dspp: (TS27, RT-PCR) PMID:34957547; (TS28, immunohistochemistry) PMID:28331230; 7 more
- Ptch1: (TS26, RNA in situ) PMID:9811851
- Psat1: (TS22, RNA in situ) PMID:14681479
- Adar (adenosine deaminase, RNA-specific): (TS22, RNA in situ) PMID:14681479
- Rpp14: (TS22, RNA in situ) PMID:14681479
- Omd: (TS23, immunohistochemistry) PMID:22355375
- Tspan8: (TS22, RNA in situ) PMID:15556938
- Haus6: (TS22, RNA in situ) PMID:14681479
- Gmpr2: (TS22, RNA in situ) PMID:14681479
- Cldn3: (TS28, RT-PCR) PMID:20844758
- Cox6c: (TS22, RNA in situ) PMID:14681479
- Dlx5: (TS22, RNA in situ) PMID:14681479; (TS25, RNA in situ) PMID:7907794; 2 more
- Lancl1: (TS22, RNA in situ) PMID:14681479
- Tmem176b: (TS22, RNA in situ) PMID:14681479
- Nudt2: (TS22, RNA in situ) PMID:14681479
- Sox4: (TS26, RNA in situ) PMID:18403418; (TS22, RNA in situ) PMID:14681479; 1 more
- Lypd1: (TS24, RT-PCR) PMID:36963497
- Adamtsl5: (TS24, immunohistochemistry) PMID:23010571; (TS24, RNA in situ) PMID:23010571
- Vps18: (TS22, RNA in situ) PMID:14681479
- Phex: (TS28, northern) PMID:9524191; (TS27, northern) PMID:9524191
- Syt7: (TS22, RNA in situ) PMID:14681479
- Nuf2 (NUF2, NDC80 kinetochore complex component): (TS22, RNA in situ) PMID:14681479
- Ngf: (TS22, immunohistochemistry) PMID:8907554; (TS23, immunohistochemistry) PMID:8907554
- Uqcrb (ubiquinol-cytochrome c reductase binding protein): (TS22, RNA in situ) PMID:14681479
- Rest: (TS27, RNA in situ) PMID:15618518
- Sox21: (TS27, RT-PCR) PMID:38593315
- Irx2: (TS22, RNA in situ) PMID:14681479; (TS27, RT-PCR) PMID:36773339
- Lrp5: (TS22, RNA in situ) PMID:14681479; (TS22, RNA in situ) PMID:17953485
- Elf2: (TS22, RNA in situ) PMID:14681479
- Hspb7: (TS22, RNA in situ) PMID:14681479
- Calm3: (TS22, RNA in situ) PMID:14681479
- Llgl1: (TS27, RNA in situ) PMID:15618518; (TS22, RNA in situ) PMID:14681479
- Idh3g: (TS22, RNA in situ) PMID:14681479
- Rfx7: (TS22, RNA in situ) PMID:14681479
- Cd44: (TS23, RT-PCR) PMID:8702806
- Sp7 (Sp7 transcription factor 7): (TS23, RNA in situ) PMID:17352693; (TS27, RNA in situ) PMID:15618518; 1 more
- Akap8: (TS22, RNA in situ) PMID:14681479
- Sod1: (TS22, RNA in situ) PMID:14681479
- Sdha: (TS22, RNA in situ) PMID:14681479
- Efna3: (TS22, RNA in situ) PMID:14681479
- Usp16: (TS22, RNA in situ) PMID:14681479
- Amelx: (TS28, RT-PCR) PMID:17374359; (TS23, RT-PCR) PMID:7554933; 2 more
- Stmn3: (TS22, RNA in situ) PMID:14681479
- Dgkz: (TS22, RNA in situ) PMID:14681479
- Hmga2: (TS22, immunohistochemistry) PMID:30654938
- Mcm5: (TS22, RNA in situ) PMID:14681479
- Pde6d: (TS22, RNA in situ) PMID:14681479
- Epha7: (TS22, RNA in situ) PMID:14681479
- Aprt (adenine phosphoribosyl transferase): (TS22, RNA in situ) PMID:14681479
- Ap2b1: (TS22, RNA in situ) PMID:14681479
- Pnrc1: (TS22, RNA in situ) PMID:14681479
- Dll1: (TS22, RNA in situ) PMID:14681479
- Dlx6: (TS23, RNA in situ) PMID:11180832; (TS22, RNA in situ) PMID:14681479
- Epcam: (TS22, RNA in situ) PMID:14681479
- Pkp1: (TS28, RT-PCR) PMID:27015268; (TS24, RT-PCR) PMID:27015268; 5 more
- Dlx1: (TS27, RNA in situ) PMID:15618518; (TS22, RNA in situ) PMID:14681479
- Got2: (TS22, RNA in situ) PMID:14681479
- Notch3: (TS22, RNA in situ) PMID:14681479
- Agpat3 (1-acylglycerol-3-phosphate O-acyltransferase 3): (TS22, RNA in situ) PMID:14681479
- Atp5mg: (TS22, RNA in situ) PMID:14681479
- Mid1: (TS27, RNA in situ) PMID:15618518
- Ccnl2: (TS22, RNA in situ) PMID:14681479
- Hepacam: (TS22, RNA in situ) PMID:14681479; (TS22, RNA in situ) PMID:17953485
- Csl: (TS22, RNA in situ) PMID:14681479
- Hr: (TS26, RNA in situ) PMID:10536052; (TS24, RNA in situ) PMID:10536052
- Fads1: (TS22, RNA in situ) PMID:14681479
- Pde3b: (TS22, RNA in situ) PMID:14681479
- Ssh2: (TS22, RNA in situ) PMID:27588418
- Smpd3: (TS22, RNA in situ) PMID:14681479
- Aire: (TS22, RNA in situ) PMID:14681479
- B3gat2 (beta-1,3-glucuronyltransferase 2): (TS22, RNA in situ) PMID:14681479
- Baz2a: (TS27, RNA in situ) PMID:15618518
- Scaf4: (TS22, RNA in situ) PMID:14681479
- Slc6a8: (TS22, RNA in situ) PMID:14681479
- Prmt2: (TS22, RNA in situ) PMID:14681479
- Foxl1: (TS27, RNA in situ) PMID:15618518; (TS22, RNA in situ) PMID:14681479
- Mccc1: (TS22, RNA in situ) PMID:14681479
